Organism: Sus scrofa
Source: Gene Ontology annotations
Aspect: biological process
Evidence codes: IEA electronic annotation

Genes annotated directly (1):
- HIF1A (hypoxia inducible factor 1 subunit alpha): involved in, IEA

Further genes annotated to more specific terms (2):
MMP12, CTSV

GO term: elastin metabolic process
The chemical reactions and pathways involving elastin, a glycoprotein which is randomly coiled and crosslinked to form elastic fibers that are found in connective tissue.
Identifier: GO:0051541
Synonyms: elastin metabolism
Parent terms: is a glycoprotein metabolic process
Child terms with annotated genes: elastin catabolic process (2)
